Gene list: GOCC_CHROMOCENTER
Species: Homo sapiens
Database: MSigDB 2026.2.Hs, GO cellular component
Description: chromocenter
Exact source: GO:0010369

Members (12):
- CBX5 (chromobox 5)
- CDCA8 (cell division cycle associated 8)
- TINF2 (TERF1 interacting nuclear factor 2)
- OIP5 (Opa interacting protein 5)
- FMR1 (fragile X messenger ribonucleoprotein 1)
- MBD5 (methyl-CpG binding domain protein 5)
- PIWIL2 (piwi like RNA-mediated gene silencing 2)
- SOX30 (SRY-box transcription factor 30)
- SALL1 (spalt like transcription factor 1)
- ESCO2 (establishment of sister chromatid cohesion N-acetyltransferase 2)
- AURKB (aurora kinase B)
- MBD6 (methyl-CpG binding domain protein 6)
